# pentose-phosphate shunt, non-oxidative branch

Organism: Drosophila melanogaster
Source: Gene Ontology annotations
Aspect: biological process
Evidence codes: IBA biological aspect of ancestor; IDA direct assay; IEA electronic annotation; IMP mutant phenotype; ISS sequence or structural similarity

The branch of the pentose-phosphate shunt which does not involve oxidation reactions. It comprises a series of sugar phosphate interconversions, starting with ribulose 5-P and producing fructose 6-P and glyceraldehyde 3-P.

Genes annotated directly (5):
- Rpe (Ribulose-5-phosphate-3-epimerase): involved in, IDA PMID:4149211; IBA
- Taldo (Transaldolase): involved in, ISS; IBA
- CG5103 (uncharacterized protein): involved in, ISS
- CG8036 (uncharacterized protein): involved in, ISS
- Rpi (Ribose-5-phosphate isomerase): involved in, IMP PMID:22040003; IDA PMID:4149211; IEA; IBA

Identifier: GO:0009052
Synonyms: pentose phosphate pathway, non-oxidative branch; pentose phosphate shunt, non-oxidative branch; pentose-phosphate pathway, non-oxidative branch
Parent terms: is a generation of precursor metabolites and energy; is a glyceraldehyde-3-phosphate metabolic process; part of pentose-phosphate shunt
